# AAGCGCU

Organism: Homo sapiens
Source: miEAA, miRBase Seed family mature

microRNAs (1):
hsa-miR-518e-3p
